# eye morphogenesis

Organism: Caenorhabditis elegans
Source: Gene Ontology annotations
Aspect: biological process
Evidence codes: IEA electronic annotation

The process in which the anatomical structures of the eye are generated and organized.

Genes annotated directly (2):
- clec-78 (C-type LECtin): involved in, IEA
- Y46G5A.29 (uncharacterized protein): involved in, IEA

Further genes annotated to more specific terms (1):
spd-1

Identifier: GO:0048592
Parent terms: is a sensory organ morphogenesis; part of eye development
Child terms with annotated genes: camera-type eye morphogenesis (1)
